Gene list: fast muscle myoblast
Species: Danio rerio
Database: FishEnrichr library Phenotype GeneRIF
Set type: genes linked to the term through PubMed papers that mention both

Genes (15):
akap12b, crk, crkl, cxcl12a, cxcr4a, dock1, dock5, etsrp, jam2a, jam3b, lbx2, pax7a, pax7b, prdm1a, scube3
